MDN1 (Homo sapiens): relations recorded in curated interaction databases

MDN1 interacts with ABCE1 (BioGRID) [PMID 25659154]; AGR2 (BioGRID) [PMID 30575818]; AKAP1 (BioGRID) [PMID 34079125]; ANKRD55 (BioGRID) [PMID 31620119]; APLNR (IntAct/BioGRID) [PMID 28514442]; AR (BioGRID) [PMID 19762545]; ART3 (BioGRID) [PMID 26186194]; ATG14 (BioGRID) [PMID 33961781]; ATOH1 (BioGRID) [PMID 27542412]; ATP2A1 (BioGRID) [PMID 34079125]; AURKA (BioGRID) [PMID 32989298]; AXL (IntAct/BioGRID) [PMID 35384245]; BAP1 (BioGRID) [PMID 35446349]; BECN1 (IntAct/BioGRID) [PMID 26496610]; BIRC3 (BioGRID) [PMID 30948266]; BMI1 (IntAct) [PMID 34316702]; BOP1 (BioGRID) [PMID 26601951]; BRCA1 (BioGRID) [PMID 34591612]; BRD4 (BioGRID) [PMID 30554943, 32416067]; BRIX1 (BioGRID) [PMID 26344197]; BSG (IntAct/BioGRID) [PMID 26186194, 28514442, 33961781]; BTRC (BioGRID) [PMID 25900982]; C3orf18 (BioGRID) [PMID 33961781]; CASP4 (IntAct) [PMID 17353931]; CCDC8 (BioGRID) [PMID 24711643].
MDN1 interacts with CCNF (BioGRID) [PMID 33729478, 36114006]; CCT8L2 (BioGRID) [PMID 33961781]; CD70 (IntAct/BioGRID) [PMID 28514442, 33961781]; CDC34 (BioGRID) [PMID 29564676]; CDC42 (BioGRID) [PMID 31871319]; CDC5L (IntAct/BioGRID) [PMID 20467437]; CETN3 (BioGRID) [PMID 30251372]; CFTR (IntAct/BioGRID) [PMID 26618866, 36012204]; CHD3 (BioGRID) [PMID 28977666]; CHD4 (BioGRID) [PMID 28977666]; CHODL (BioGRID) [PMID 33961781]; CLEC16A (BioGRID) [PMID 36538041]; CTDP1 (IntAct/BioGRID) [PMID 31240132]; CUL3 (BioGRID) [PMID 35563538]; CUL7 (BioGRID) [PMID 24711643]; DCPS (BioGRID) [PMID 29478914]; DDRGK1 (BioGRID) [PMID 32807901]; DGCR2 (BioGRID) [PMID 33961781]; DKKL1 (IntAct/BioGRID) [PMID 28514442, 33961781]; DNAJC7 (BioGRID) [PMID 33957083]; DOT1L (BioGRID) [PMID 35850772]; DPEP1 (IntAct/BioGRID) [PMID 28514442, 33961781]; EEF1AKMT3 (BioGRID) [PMID 33961781]; EPB41L4A (BioGRID) [PMID 34079125]; EPHB2 (IntAct/BioGRID) [PMID 35384245].
MDN1 interacts with ERGIC2 (BioGRID) [PMID 34079125]; ESR1 (IntAct/BioGRID) [PMID 31527615]; ESR2 (BioGRID) [PMID 29509190]; EXD2 (BioGRID) [PMID 32877691]; FAS (BioGRID) [PMID 26186194]; FGFR3 (IntAct/BioGRID) [PMID 35384245]; FLT1 (IntAct/BioGRID) [PMID 35384245]; FLT3 (IntAct/BioGRID) [PMID 35384245]; FN1 (IntAct/BioGRID) [PMID 19738201]; FOXL1 (IntAct/BioGRID) [PMID 25609649]; FTSJ1 (IntAct) [PMID 17353931]; GLMP (IntAct/BioGRID) [PMID 28514442]; GPR17 (BioGRID) [PMID 33961781]; GPR182 (BioGRID) [PMID 33961781]; GPR45 (BioGRID) [PMID 33961781]; GSK3A (IntAct/BioGRID) [PMID 26496610]; H2AC4 (BioGRID) [PMID 27248496]; H2AC8 (BioGRID) [PMID 27248496]; H2AX (BioGRID) [PMID 28242625]; H2BC3 (BioGRID) [PMID 27248496]; H4C1 (BioGRID) [PMID 27248496, 30804502]; H4C11 (BioGRID) [PMID 27248496, 30804502]; H4C12 (BioGRID) [PMID 27248496, 30804502]; H4C13 (BioGRID) [PMID 27248496, 30804502]; H4C14 (BioGRID) [PMID 27248496, 30804502].
MDN1 interacts with H4C15 (BioGRID) [PMID 27248496, 30804502]; H4C16 (BioGRID) [PMID 27248496, 30804502]; H4C2 (BioGRID) [PMID 27248496, 30804502]; H4C3 (BioGRID) [PMID 27248496, 30804502]; H4C4 (BioGRID) [PMID 27248496, 30804502]; H4C5 (BioGRID) [PMID 27248496, 30804502]; H4C6 (BioGRID) [PMID 27248496, 30804502]; H4C8 (BioGRID) [PMID 27248496, 30804502]; H4C9 (BioGRID) [PMID 27248496, 30804502]; HCST (BioGRID) [PMID 33961781]; HDAC11 (IntAct/BioGRID) [PMID 23752268]; HLA-B (BioGRID) [PMID 33961781]; HSCB (IntAct/BioGRID) [PMID 28380382]; IGF1R (IntAct/BioGRID) [PMID 35384245]; ILVBL (BioGRID) [PMID 33961781]; IMMP1L (IntAct/BioGRID) [PMID 31617661]; ISLR (BioGRID) [PMID 26186194]; KDR (IntAct/BioGRID) [PMID 35384245]; KLRC1 (BioGRID) [PMID 33961781]; LAMP3 (BioGRID) [PMID 34079125]; LATS1 (BioGRID) [PMID 34079125]; LGALS9 (BioGRID) [PMID 31995728]; LRRC59 (BioGRID) [PMID 32788342]; LRRK2 (IntAct/BioGRID) [PMID 17400507, 31046837]; MAPT (IntAct) [PMID 26402096].
MDN1 interacts with MAU2 (BioGRID) [PMID 31010829]; MEN1 (BioGRID) [PMID 35850772]; MERTK (IntAct/BioGRID) [PMID 35384245]; METTL9 (BioGRID) [PMID 33961781]; MOB3C (BioGRID) [PMID 37536630]; MYC (IntAct/BioGRID) [PMID 17353931, 29467282, 36424410]; NIFK (BioGRID) [PMID 34079125]; NLE1 (BioGRID) [PMID 26601951, 37689310]; NOTCH1 (IntAct/BioGRID) [PMID 23022380]; NPTN (BioGRID) [PMID 33961781]; NR2C2 (BioGRID) [PMID 30463901]; NR3C1 (BioGRID) [PMID 31182584]; NTRK1 (IntAct/BioGRID) [PMID 35384245]; OBSL1 (BioGRID) [PMID 24711643]; OPALIN (BioGRID) [PMID 33961781]; P2RY6 (IntAct/BioGRID) [PMID 30833792]; PARP1 (BioGRID) [PMID 35013556]; PARP16 (IntAct/BioGRID) [PMID 26186194, 28514442, 33961781]; PDS5A (BioGRID) [PMID 31010829]; PELP1 (IntAct/BioGRID) [PMID 21326211, 22939629]; PEX3 (BioGRID) [PMID 34079125]; PHB1 (BioGRID) [PMID 27025967]; PLEKHA4 (BioGRID) [PMID 31091453]; POLR1E (BioGRID) [PMID 34079125]; POLR1G (BioGRID) [PMID 34079125].
MDN1 interacts with PRNP (BioGRID) [PMID 36543142]; PTEN (BioGRID) [PMID 31685992]; PTP4A3 (IntAct) [PMID 17353931]; PYHIN1 (BioGRID) [PMID 28077445]; RAC1 (BioGRID) [PMID 31871319]; RB1CC1 (BioGRID) [PMID 34226595]; RHOA (BioGRID) [PMID 31871319]; RHOB (BioGRID) [PMID 31871319]; RHOBTB2 (BioGRID) [PMID 31871319]; RHOD (BioGRID) [PMID 31871319]; RHOF (BioGRID) [PMID 31871319]; RHOH (BioGRID) [PMID 31871319]; RHOJ (BioGRID) [PMID 31871319]; RHOV (BioGRID) [PMID 31871319]; RIPK4 (IntAct/BioGRID) [PMID 26972000]; RND2 (BioGRID) [PMID 31871319]; RNF123 (BioGRID) [PMID 29676528]; RNF8 (BioGRID) [PMID 35831895]; ROR2 (IntAct/BioGRID) [PMID 35384245]; RRP1B (IntAct) [PMID 20926688]; SCN2B (BioGRID) [PMID 26186194]; SEM1 (BioGRID) [PMID 24515614]; SENP3 (BioGRID) [PMID 33961781]; SET (BioGRID) [PMID 22939629]; SIRT7 (BioGRID) [PMID 22586326].
MDN1 interacts with SLC16A11 (IntAct) [PMID 28666119]; SLX4 (BioGRID) [PMID 37071664]; SMARCAD1 (BioGRID) [PMID 21549307]; SMC3 (BioGRID) [PMID 31010829]; SNW1 (IntAct/BioGRID) [PMID 20467437]; SOX2 (IntAct/BioGRID) [PMID 23667531]; SRP19 (BioGRID) [PMID 22939629]; SSR2 (BioGRID) [PMID 33961781]; STAG2 (BioGRID) [PMID 31010829]; STAU1 (BioGRID) [PMID 30948266]; STIP1 (BioGRID) [PMID 33239621]; STK17B (IntAct/BioGRID) [PMID 26496610]; SUMO2 (BioGRID) [PMID 19394292, 32786267]; TACSTD2 (BioGRID) [PMID 33961781]; TEK (IntAct/BioGRID) [PMID 35384245]; TEX10 (BioGRID) [PMID 22939629]; TGOLN2 (IntAct/BioGRID) [PMID 26186194, 28514442, 33961781]; TIPARP (BioGRID) [PMID 35439318]; TMEM9 (BioGRID) [PMID 33961781]; TNFSF13B (IntAct/BioGRID) [PMID 30833792]; TOP3B (BioGRID) [PMID 35748872]; TP53BP1 (IntAct/BioGRID) [PMID 29656893]; TRAF3IP1 (IntAct) [PMID 31413325]; TRIM67 (BioGRID) [PMID 36215168]; TUBB (BioGRID) [PMID 33961781].
MDN1 interacts with TUBB3 (BioGRID) [PMID 22939629]; UBC (BioGRID) [PMID 23314748]; UBXN6 (BioGRID) [PMID 33961781]; UNC93B1 (IntAct/BioGRID) [PMID 30833792]; USP7 (BioGRID) [PMID 36243803]; VCAM1 (IntAct) [PMID 22623428]; VCP (BioGRID) [PMID 23383273]; VIRMA (BioGRID) [PMID 29507755]; VSIG1 (IntAct/BioGRID) [PMID 28514442, 33961781]; WDR12 (BioGRID) [PMID 26601951]; WDR76 (BioGRID) [PMID 27248496, 31353912]; WDR83 (BioGRID) [PMID 33961781]; YWHAG (IntAct/BioGRID) [PMID 36931259]; ZBTB7A (BioGRID) [PMID 26446488]; ZRANB1 (BioGRID) [PMID 35944360].
MDN1 is in a complex with LAS1L (IntAct) [PMID 14681455, 22872859, 35355014, 36351913]; NOL9 (IntAct) [PMID 14681455, 22872859, 35355014, 36351913]; PELP1 (IntAct) [PMID 14681455, 22872859, 35355014, 36351913]; SENP3 (IntAct) [PMID 14681455, 22872859, 35355014, 36351913]; TEX10 (IntAct) [PMID 14681455, 22872859, 35355014, 36351913]; WDR18 (IntAct) [PMID 14681455, 22872859, 35355014, 36351913].